Organism: Homo sapiens
Source: miEAA, miRTarBase mature

microRNAs (9):
hsa-miR-3672 hsa-miR-3920 hsa-miR-654-3p hsa-miR-526b-5p hsa-miR-578 hsa-miR-548c-3p hsa-miR-6864-3p hsa-miR-873-3p hsa-miR-29a-5p

microRNA set: TMPRSS15
